GOBP_SYNAPTIC_VESICLE_LUMEN_ACIDIFICATION
Homo sapiens, MSigDB 2026.2.Hs, GO biological process

synaptic vesicle lumen acidification

Exact source: GO:0097401

Members (18):
ATP6V1F, CLCN3, DMXL2, ATP6V1H, ATP6V1G2, ATP6V1B1, ATP6V1C1, ATP6AP1, ATP6V1A, ATP6V1G3, ATP6V0C, ATP6V1B2, ATP6AP2, ATP6V0D1, ATP6V0A1, ATP6V1D, ATP6V0A4, ATP6V1G1
